# melanin biosynthetic process

Organism: Macaca mulatta
Source: Gene Ontology annotations
Aspect: biological process
Evidence codes: IBA biological aspect of ancestor; IEA electronic annotation; ISS sequence or structural similarity

The chemical reactions and pathways resulting in the formation of melanins, pigments largely of animal origin. High molecular weight polymers of indole quinone, they are irregular polymeric structures and are divided into three groups: allomelanins in the plant kingdom and eumelanins and phaeomelanins in the animal kingdom.

Genes annotated directly (7):
- A0A1I7Q488: involved in, IBA
- TYRP1 (tyrosinase related protein 1): involved in, IEA
- MC1R (melanocortin 1 receptor): involved in, IBA
- OCA2 (OCA2 melanosomal transmembrane protein): involved in, IBA
- TRPC1 (transient receptor potential cation channel subfamily C member 1): involved in, IEA
- TYR (tyrosinase): involved in, IEA; IBA
- ASIP (agouti signaling protein): involved in, IEA; ISS

Further genes annotated to more specific terms (2):
SLC45A2, DCT

Identifier: GO:0042438
Synonyms: melanin anabolism; melanin biosynthesis; melanin formation; melanin synthesis
Parent terms: is a melanin metabolic process; is a secondary metabolite biosynthetic process; is a pigment biosynthetic process; is a phenol-containing compound biosynthetic process
Child terms with annotated genes: melanin biosynthetic process from tyrosine (3)
